microRNA set: GCACAGG
Species: Mus musculus
Database: miEAA, miRBase Seed family mature

microRNAs (1):
- mmu-miR-6996-5p
